organonitrogen compound biosynthetic process (GO:1901566)
Caenorhabditis elegans, WormEnrichr library GO Biological Process 2018

Set type: genes annotated to a Gene Ontology biological process

Genes (28):
elo-1, elo-2, elo-3, elo-4, elo-5, elo-6, elo-7, elo-8, elo-9, F40F9.10, F53B1.2, hpo-8, lin-46, mboa-6, moc-1, moc-3, moc-5, moc-6, nmrk-1, pcyt-1, pmt-2, pyr-1, R10E4.9, sms-1, sms-2,
sms-3, sms-5, Y37E11AM.3
